Hypophthalmichthys nobilis: curated Gene Ontology annotations
Source: UniProt-GOA
Evidence codes: IMP mutant phenotype; ISS sequence or structural similarity

estradiol secretion (biological process, GO:0035938)
- A5JSW4 (Luteinizing hormone-like GTH): involved in, IMP (occurs in Sertoli cell) PMID:8930616

negative regulation of apoptotic process (biological process, GO:0043066)
- Q4VW69 (Leptin): involved in, ISS

positive regulation of estradiol secretion (biological process, GO:2000866)
- Q4VW69: involved in, ISS

positive regulation of female gonad development (biological process, GO:2000196)
- Q4VW69: involved in, ISS

positive regulation of luteinizing hormone secretion (biological process, GO:0033686)
- Q4VW69: involved in, ISS

positive regulation of progesterone secretion (biological process, GO:2000872)
- Q4VW69: involved in, ISS

cytoplasm (cellular component, GO:0005737)
- rpl15 (Large ribosomal subunit protein eL15): located in, ISS
